Oxyuranus microlepidotus: curated Gene Ontology annotations
Source: UniProt-GOA
Evidence codes: EXP inferred from experiment; IDA direct assay; IPI physical interaction; ISS sequence or structural similarity

metalloendopeptidase inhibitor activity (molecular function, GO:0008191)
- Q3HXZ1 (Venom nerve growth factor 1): enables, ISS
- Q3HXZ0 (Venom nerve growth factor 2): enables, ISS

protein binding (molecular function, GO:0005515)
- Q58L95 (Venom prothrombin activator omicarin-C catalytic subunit): enables, IPI with UniProtKB:Q58L90 PMID:12362232
- Q58L90 (Venom prothrombin activator omicarin-C non-catalytic subunit): enables, IPI with UniProtKB:Q58L95 PMID:12362232

serine-type endopeptidase activity (molecular function, GO:0004252)
- Q58L95: enables, ISS
- Q58L90: contributes to, ISS

extracellular region (cellular component, GO:0005576)
- P83230 (Natriuretic peptide TNPc): located in, EXP PMID:15652496
- Q58L95: located in, ISS
- B5L5M9 (Omwaprin-c): located in, ISS
- P83952 (Omwaprin-a): located in, IDA PMID:17044815
- P83224 (Natriuretic peptide TNPa): located in, EXP PMID:15652496
- P83227 (Natriuretic peptide TNPb): located in, EXP PMID:15652496
- B5G6G7 (Omwaprin-b): located in, ISS
- Q3HXZ1: located in, ISS
- Q3HXZ0: located in, ISS
- Q58L90: located in, ISS

protein-containing complex (cellular component, GO:0032991)
- Q58L90: part of, ISS

venom-mediated blood coagulation (biological process, GO:0044469)
- Q58L95: involved in, ISS in interaction with taxon 9606
- Q58L90: involved in, ISS in interaction with taxon 9606

venom-mediated disruption of cell wall in another organism (biological process, GO:0044278)
- B5L5M9: involved in, ISS
- P83952: involved in, IDA PMID:17044815
- B5G6G7: involved in, ISS
